Gene set: MP_INCREASED_NEURON_NUMBER
Species: Mus musculus
Database: MSigDB 2026.2.Mm, Mammalian Phenotype Ontology
Description: greater than normal numbers of the cells of the nervous system that receive, conduct, and transmit impulses
Exact source: MP:0008947

Members (72):
Arhgap11a, Atoh7, Atp2b2, Barhl2, Bax, Bdnf, C3, Cacna1a, Cdkn1a, Cdkn1b, Chat, Chd7, Chrna1, Chrng, Crybb2, Cux2, Dll1, Dscam, Dscaml1, Emx2, Epor, Eya1, Fgfr1, Fgfr3, Foxn4,
Fyn, Gdf11, Gfi1, Gphn, Gsdme, Hes1, Hes5, Ift122, Islr2, Jag1, Jag2, Kcnj6, Kif5c, Lmx1b, Lrrn1, Map3k1, Mapk8, Mapt, Mbd4, Msx1, Ncam1, Neurod1, Ngfr, Nkx2-2, Nkx2-9,
Nog, Notch1, Npffr1, Nr2f1, Nrl, Pantr2, Panx1, Pdcd1, Phox2a, Pitx3, Pou4f2, Prph2, Ptf1a, Ptk7, Rorb, Six1, Slc18a3, Spp1, Spry2, Sqstm1, Unc5a, Vangl2
